Organism: Drosophila melanogaster
Source: FlyEnrichr library GO Biological Process GeneRIF
Set type: genes linked to the term through PubMed papers that mention both

Genes (11):
pim, Klp10A, BubR1, Mps1, vtd, san, Hmr, Lhr, Klp59C, ens, mad2

Gene set: mitotic sister chromatid separation (GO:0051306)
